# biochanin A

Organism: Homo sapiens
Source: Probes & Drugs

Targets (40):
- ESRRB (estrogen related receptor beta): agonist
- LMNA (lamin A/C): biochemical pActivity 4.55
- HSD17B3 (hydroxysteroid 17-beta dehydrogenase 3): biochemical pActivity 4.97
- NPC1 (NPC intracellular cholesterol transporter 1): biochemical pActivity 5.65
- FASN (fatty acid synthase): inhibitor
- FFP: biochemical pActivity 4.3
- MAOA (monoamine oxidase A): biochemical pActivity 6.4
- FABZ: biochemical pActivity 5.1
- OLR1 (oxidized low density lipoprotein receptor 1): biochemical pActivity 4.0
- KMT2A (lysine methyltransferase 2A): biochemical pActivity 4.47
- TP53 (tumor protein p53): biochemical pActivity 4.95
- ESRRG (estrogen related receptor gamma): agonist
- RORC (RAR related orphan receptor C): biochemical pActivity 4.68
- CYP1B1 (cytochrome P450 family 1 subfamily B member 1): biochemical pActivity 5.72
- FTL (ferritin light chain): biochemical pActivity 4.5
- MAPT (microtubule associated protein tau): biochemical pActivity 4.8
- CYP3A4 (cytochrome P450 family 3 subfamily A member 4): biochemical pActivity 4.7
- MEN1 (menin 1): biochemical pActivity 4.47
- CYP19A1 (cytochrome P450 family 19 subfamily A member 1): inhibitor; biochemical pActivity 4.92; cellular pActivity 4.31
- CYP2D6 (cytochrome P450 family 2 subfamily D member 6 (gene/pseudogene)): biochemical pActivity 4.5
- RAB9A (RAB9A, member RAS oncogene family): biochemical pActivity 5.55
- MAPK1 (mitogen-activated protein kinase 1): biochemical pActivity 4.8
- RECQL (RecQ like helicase): biochemical pActivity 5.9
- CA4 (carbonic anhydrase 4): biochemical pActivity 5.15
- HSD17B10 (hydroxysteroid 17-beta dehydrogenase 10): biochemical pActivity 4.5
- MAOB (monoamine oxidase B): biochemical pActivity 6.4
- ALOX12 (arachidonate 12-lipoxygenase, 12S type): biochemical pActivity 4.8
- KDM1A (lysine demethylase 1A): biochemical pActivity 5.53
- ALDH1A1 (aldehyde dehydrogenase 1 family member A1): biochemical pActivity 5.15
- HPGD (15-hydroxyprostaglandin dehydrogenase): biochemical pActivity 4.45
- HSD17B2 (hydroxysteroid 17-beta dehydrogenase 2): biochemical pActivity 5.0; cellular pActivity 5.0
- CBR1 (carbonyl reductase 1): biochemical pActivity 5.3
- CYP2C19 (cytochrome P450 family 2 subfamily C member 19): biochemical pActivity 5.1
- KDM4E (lysine demethylase 4E): biochemical pActivity 4.47
- ESRRA (estrogen related receptor alpha): agonist
- AKR1B10 (aldo-keto reductase family 1 member B10): cellular pActivity 4.44
- CA7 (carbonic anhydrase 7): biochemical pActivity 6.43
- HIF1A (hypoxia inducible factor 1 subunit alpha): biochemical pActivity 5.0
- CA12 (carbonic anhydrase 12): biochemical pActivity 7.28
- SMN1 (survival of motor neuron 1, telomeric): biochemical pActivity 4.72
